Partial Atrioventricular Canal
Homo sapiens, Harmonizome dataset DisGeNET Gene-Disease Associations

Link: https://www.disgenet.org/browser/0/1/0/C0344735
Set type: disease
Association: gene-disease associations curated from genetic association studies
Measurement: genetic association by data aggregation from genome-wide association and other genetic association studies

Genes (9):
- GJA1 (gap junction protein alpha 1)
- TRAF7 (TNF receptor associated factor 7)
- CCN1 (cellular communication network factor 1)
- GATA6 (GATA binding protein 6)
- CRELD1 (CRELD disulfide isomerase 1)
- NR2F2 (nuclear receptor subfamily 2 group F member 2)
- GATA4 (GATA binding protein 4)
- ACVR1 (activin A receptor type 1)
- NTF3 (neurotrophin 3)
